Organism: Homo sapiens
Source: Enrichr library Rummagene kinases
Set type: gene sets mined from supplementary tables of open-access papers
Resource: https://rummagene.com/

Genes (56):
ANKRD12, ARHGAP28, BCAT2, CBX2, CC2D1A, CEP192, CHAF1A, CHMP1B, COLEC12, DHX40, DHX8, DNMT1, DSG2, DYRK1B, GOSR1, GREB1L, HS3ST3B1, ITGB4, KANK2, KCNJ2, KIF1C, KPNB1, LSM14A, MAP2K7, MAP3K3,
MAPK4, MIMS1, MYOCD, NF1, NFIC, NMT1, ONECUT2, ONECUT3, PAK4, PITPNC1, POU2F2, PRKACA, PRMT1, RAB40A, RAB40AL, RAB40B, RAB8A, RALBP1, RELCH, RNF213, ROCK1, SYT4, TAF4B, TANC2, TMEM200C,
UBE2Z, WIZ, YPEL2, ZNF236, ZNF557, ZNF558

Gene list: PMC9013323-13577 2022 685 MOESM7 ESM.docx-7-AATK AATK
Study: PMC9013323
